Organism: Homo sapiens
Source: ChEA3 tissue library, innate immunity
Content: genes co-expressed with the factor in samples of this tissue

Co-expressed genes (300):
SRRT, USP36, PPRC1, FAM229A, CACTIN, FBRS, DDA1, ZBTB7A, SETD1A, ERF, CCDC59, SUPT6H, MAP2K7, UBALD1, DAZAP1, GSK3A, ATXN2L, CNOT3, TMPRSS9, FIZ1, PMS2P3, DHX34, DDX39B, RSL1D1, CPSF7,
CHERP, FOSL1, EWSR1, AGAP6, BRD4, KMT2B, FGFRL1, BCL7B, FBRSL1, DLX2, MEF2D, MBD6, SF1, PRCC, DNAJC8, PABPN1, TRIB1, REXO1, NELFA, TRIR, DOT1L, SFSWAP, MAFG, UBAP2, BRD2,
HNRNPCP1, TAF1D, SNAPC4, KHDC4, NPIPB5, CDH24, RPL28, SCAF4, SF3B4, SF3A2, FAM193A, CHAC1, SUPV3L1, ADM2, CRTC2, CHKA, MPZ, RAD23A, MT-CO2, SAMD4B, INO80B, UBE2I, ADNP2, ERVK3-1, CCNK,
GATAD2A, SLC25A33, CDK11A, AL589743.1, RPF2, GET4, HIVEP3, TXLNG, OVGP1, EIF2S2, AC141586.5, TJAP1, PRR14, CLASRP, OTUD5, CTD-2666L21.1, CRLF1, HMGA1, CTD-2369P2.12, RPL27, UBALD2, CLDN15, SMG1P7, WIZ, POM121,
SNAPC1, RARA, ZNF865, LY6G5B, GNL2, FAM193B, BCRP3, GARS1, EP300, PRR22, CEP95, VPS37B, TNFRSF10D, NOP58, SNRNP70, ADM5, TRMT1, RNPS1, FGF18, RP11-231C14.4, HSF1, RP11-274B21.2, CSNK1D, FNDC7, ATG4B,
TRIM64EP, KHSRP, PLD6, ISL2, MT-ND1, OLIG2, THUMPD2, GPN2, MRPS31P2, TAF10, MYH2, ATF4P4, YTHDF1, ZNF628, SNRPA, RPS2, PCF11, RPS17, TRIM75, UTP14A, RPL37A, OPA3, YTHDF3, AL365181.1, RPS11,
CICP16, ATF4P3, WASH7P, ZNF335, NOP14, AKIRIN2, ZBTB2, RP11-259G18.2, CTB-134H23.2, CAPN15, MBD1, KMT5A, AC009065.1, MTATP6P1, UBAP1, MED15, RPL27A, MTND2P28, FOXP4, BCL2L12, OR7E38P, KCND1, RPL37, BAG6, TMEM158,
CBARP, KLHL15, STX1A, UBE2Q1, KMT2D, CA5BP1, EGR1, TRIM64, JARID2, PUS1, BRD1, NPIPB11, YBX3, PHF1, RFX1, GABRR2, SRRM5, TGFB1, U2AF2, NTSR1, ZNF202, TBCAP3, GHC-602D8.2, UBE2V1, RP11-384K6.6,
CRAMP1, CLK2, MIDN, RP11-206L10.2, LYAR, RPSAP44, DUXAP9, SEMA3F, CIC, TPM3P9, KLF16, GOLGA6A, SRF, RAVER1, RP11-486B10.4, RP11-96J15.1, IRS4, ANKRD31, SLC25A44, NPIPB9, PTP4A2P1, HSFY3P, RNF126, E2F4, RP11-35N6.6,
NBEAL1, CREBBP, BICRA, WASHC2A, HGS, PIWIL2, RPL12, S1PR3, FBXL13, RPL23A, NPIPB7, PPAN-P2RY11, PPP2R2D, SOST, HSD11B2, RP11-2C24.5, ZNF580, RPS15AP36, OPALIN, RP11-61N20.3, NXF1, SENP3-EIF4A1, TBC1D20, PTRH2, ZNF787,
ZNF598, BAAT, GIGYF1, PRAME, SBDSP1, PSPC1, ANKRD26P1, LENG8, SRD5A2, MLLT1, TUFT1, TPTE2, SFPQ, SACK1G, SCAF8, NUTM2F, FNBP4, PTP4A3, ZKSCAN8P2, ABC13-47488600E17.1, RAB40C, NPY1R, POU1F1, MAGEB17, BRPF1,
OOSP1, AC021876.4, THAP1, RNASEH1P1, PCDH19, AC004980.7, AKAP8, MRPS15P1, PPP1R35, JMJD6, COX11P1, NPIPB3, SPDYE5, KCTD13, ZMIZ2, SNHG32, PDPK2P, CDKL4, SH3BP2, IL31, RTN4RL2, FRG2FP, TEX10, EIF3H, FAM157A

Transcription factor: ATF4 (activating transcription factor 4)
